Gene set: PMC6531857 F1
Species: Homo sapiens
Database: Enrichr library PFOCR Pathways 2023
Study: PMC6531857
Set type: genes read from a pathway figure of a published paper
Resource: https://pfocr.wikipathways.org/

Genes (11):
IK, RIPK3, TAB1, TRADD, CYLD, RIPK1, FADD, TNF, TRAF2, TAB2, MLKL
